Organism: Pseudomonas aeruginosa PAO1
Source: iModulonDB, dataset precise364
Method: independent component analysis of an RNA expression compendium
Expression variance explained: 0.36%

Member genes:
- PA0522: hypothetical protein [Function unknown]
- PA3181: 2-dehydro-3-deoxy-phosphogluconate aldolase [Carbohydrate transport and metabolism]
- pgl (PA3182): 6-phosphogluconolactonase [Carbohydrate transport and metabolism]
- zwf (PA3183): glucose-6-phosphate 1-dehydrogenase [Carbohydrate transport and metabolism]
- PA3191: two-component sensor [Signal transduction mechanisms]
- gltR (PA3192): two-component response regulator GltR [Signal transduction mechanisms]
- glk (PA3193): glucokinase [Carbohydrate transport and metabolism]
- edd (PA3194): phosphogluconate dehydratase [Amino acid transport and metabolism]
- gapA (PA3195): glyceraldehyde 3-phosphate dehydrogenase [Carbohydrate transport and metabolism]

iModulon: HexR-2 iModulon
Regulator: HexR
Function: Glucose metabolism
Category: Carbon Source Utilization
Overlap with the known regulon: precision 89%, recall 89%
